GO term: epithelial to mesenchymal transition involved in endocardial cushion formation
Species: Canis lupus familiaris
Database: Gene Ontology annotations
Description: A transition where a cardiac epithelial cell loses apical/basolateral polarity, severs intercellular adhesive junctions, degrades basement membrane components and becomes a migratory mesenchymal cell that will contribute to the formation of the endocardial cushion.
Identifier: GO:0003198
Parent terms: is a cardiac epithelial to mesenchymal transition; part of endocardial cushion formation
Aspect: biological process
Evidence codes: IEA electronic annotation

Genes annotated directly: involved in, IEA (4):
- ENG (endoglin)
- NOTCH1 (notch receptor 1)
- SMAD4 (SMAD family member 4)
- SNAI1 (snail family transcriptional repressor 1)
